ZILEUTON
Homo sapiens, DSigDB

Evidence: text mining of abstracts

Genes named with it (2):
- CYSLTR1 (cysteinyl leukotriene receptor 1): PMID 23085741, 20219953, 22734808, 22734808, 21283018
- ALOX5 (arachidonate 5-lipoxygenase): PMID 24026253, 23337599, 23332172, 21299475, 23987187, 19645854
